# formimidoyltetrahydrofolate cyclodeaminase activity

Organism: Sus scrofa
Source: Gene Ontology annotations
Aspect: molecular function
Evidence codes: EXP inferred from experiment; IBA biological aspect of ancestor; IDA direct assay; IEA electronic annotation

Catalysis of the reaction: 5-formimidoyltetrahydrofolate + 2 H+ = 5,10-methenyltetrahydrofolate + NH4.

Genes annotated directly (1):
- FTCD (formimidoyltransferase cyclodeaminase): enables, IDA PMID:2572277; EXP PMID:7901203; IEA; IBA

Identifier: GO:0030412
Parent terms: is a ammonia-lyase activity
